Thyroid hormone signaling pathway
Homo sapiens, miEAA, miRPathDB KEGG mature

microRNAs (101):
hsa-miR-487b-3p, hsa-miR-1199-3p, hsa-miR-3157-3p, hsa-miR-29b-3p, hsa-miR-221-3p, hsa-miR-1268a, hsa-miR-3689e, hsa-miR-550a-3p, hsa-miR-142-5p, hsa-miR-34c-5p, hsa-miR-19a-3p, hsa-miR-605-5p, hsa-let-7c-5p, hsa-miR-34b-3p, hsa-miR-184, hsa-miR-517-5p, hsa-miR-2861, hsa-miR-223-3p, hsa-miR-520g-5p, hsa-miR-4999-5p, hsa-miR-150-3p, hsa-miR-29a-3p, hsa-miR-96-5p, hsa-miR-126-3p, hsa-miR-93-5p,
hsa-miR-4746-3p, hsa-miR-4418, hsa-miR-34b-5p, hsa-miR-9-3p, hsa-miR-34a-3p, hsa-miR-425-5p, hsa-miR-1268b, hsa-miR-92a-3p, hsa-miR-4643, hsa-miR-544b, hsa-miR-365a-3p, hsa-miR-27a-3p, hsa-miR-155-5p, hsa-miR-200c-3p, hsa-miR-3158-5p, hsa-miR-203a-3p, hsa-miR-6870-3p, hsa-miR-5003-5p, hsa-miR-3689f, hsa-miR-668-3p, hsa-miR-155-3p, hsa-miR-224-5p, hsa-miR-4789-3p, hsa-miR-196b-5p, hsa-miR-3689b-5p,
hsa-miR-106a-5p, hsa-miR-3648, hsa-miR-941, hsa-miR-326, hsa-miR-585-3p, hsa-miR-1200, hsa-miR-181a-5p, hsa-miR-6764-3p, hsa-miR-449a, hsa-miR-30c-5p, hsa-miR-1322, hsa-miR-34a-5p, hsa-miR-20b-5p, hsa-miR-935, hsa-miR-6824-3p, hsa-miR-196a-5p, hsa-miR-106b-5p, hsa-miR-494-3p, hsa-miR-574-3p, hsa-miR-22-3p, hsa-miR-543, hsa-miR-185-5p, hsa-miR-125a-5p, hsa-miR-7-5p, hsa-miR-17-5p,
hsa-miR-488-5p, hsa-miR-145-5p, hsa-miR-10b-5p, hsa-miR-708-5p, hsa-miR-744-5p, hsa-miR-143-3p, hsa-miR-429, hsa-miR-3689a-5p, hsa-miR-451a, hsa-miR-199a-5p, hsa-miR-206, hsa-miR-33a-5p, hsa-miR-30a-3p, hsa-miR-23b-3p, hsa-let-7b-5p, hsa-miR-100-5p, hsa-miR-1537-5p, hsa-miR-5590-3p, hsa-let-7a-5p, hsa-miR-6808-3p, hsa-miR-200b-3p, hsa-miR-346, hsa-miR-101-3p, hsa-miR-422a, hsa-miR-5010-3p,
hsa-miR-214-3p
